Phenotype: arecoline hypersensitive
Species: Caenorhabditis elegans
Database: WormBase phenotype annotations
Description: Animals respond to arecoline at a lower concentration or a shorter exposure compared to control animals.
Identifier: WBPhenotype:0000325
Parent terms: is a cholinergic agonist hypersensitive; is a chemical hypersensitive

Genes whose perturbation gives this phenotype (3):
- eat-2 (Neuronal acetylcholine receptor subunit eat-2): (allele) WB:WBVar00000014
- gpb-2 (Guanine nucleotide-binding protein subunit beta-2): (allele) WBPaper00001709
- unc-36 (Voltage-dependent calcium channel unc-36): (allele) WB:WBVar00143063; (allele) WB:WBVar00143195
